# Stereotypical hand wringing

Organism: Homo sapiens
Source: Human Phenotype Ontology gene annotations

Habitual clasping and wringing of the hands in the middle of the body, similar to a hand-washing movement.

Genes with this phenotype in their diseases (34):
- IQSEC2 (IQ motif and Sec7 domain ArfGEF 2): Severe intellectual disability-progressive postnatal microcephaly-midline stereotypic hand movements syndrome (ORPHA:397933, frequent)
- KCNB1 (potassium voltage-gated channel subfamily B member 1): developmental and epileptic encephalopathy, 26 (OMIM:616056, 1/3)
- GRIN2A (glutamate ionotropic receptor NMDA type subunit 2A): Early-onset epileptic encephalopathy and intellectual disability due to GRIN2A mutation (ORPHA:289266, occasional)
- GABBR2 (gamma-aminobutyric acid type B receptor subunit 2): Atypical Rett syndrome (ORPHA:3095, very frequent)
- CDKL5 (cyclin dependent kinase like 5): Atypical Rett syndrome (ORPHA:3095, very frequent); CDKL5-deficiency disorder (ORPHA:505652, frequent)
- DYRK1A (dual specificity tyrosine phosphorylation regulated kinase 1A): DYRK1A-related intellectual disability syndrome due to 21q22.13q22.2 microdeletion (ORPHA:268261, occasional); DYRK1A-related intellectual disability syndrome (OMIM:614104, 3/5)
- LARP7 (La ribonucleoprotein 7, transcriptional regulator): Alazami syndrome (ORPHA:319671, occasional)
- KICS2 (KICSTOR subunit 2): autosomal recessive intellectual developmental disorder 83 (OMIM:621100, 1/5)
- CHD8 (chromodomain helicase DNA binding protein 8): intellectual developmental disorder with autism and macrocephaly (OMIM:615032, 4/5)
- CACNA1B (calcium voltage-gated channel subunit alpha1 B): neurodevelopmental disorder with seizures and nonepileptic hyperkinetic movements (OMIM:618497, 1/6)
- MGAT2 (alpha-1,6-mannosyl-glycoprotein 2-beta-N-acetylglucosaminyltransferase): MGAT2-CDG (ORPHA:79329, occasional); MGAT2-congenital disorder of glycosylation (OMIM:212066, 1/3)
- SATB1 (SATB homeobox 1): KOHLSCHUTTER-TONZ SYNDROME-LIKE (OMIM:619229, 2/25)
- PUM1 (pumilio RNA binding family member 1): neurodevelopmental disorder with motor abnormalities, seizures, and facial dysmorphism (OMIM:620719, 1/1)
- SMC1A (structural maintenance of chromosomes 1A): Atypical Rett syndrome (ORPHA:3095, very frequent)
- GRIN1 (glutamate ionotropic receptor NMDA type subunit 1): neurodevelopmental disorder with or without hyperkinetic movements and seizures, autosomal dominant (OMIM:614254, 2/4)
- DHX30 (DExH-box helicase 30): neurodevelopmental disorder with severe motor impairment and absent language (OMIM:617804, 1/12)
- ZBTB18 (zinc finger and BTB domain containing 18): intellectual developmental disorder, autosomal dominant 22 (OMIM:612337, 1/1)
- MECP2 (methyl-CpG binding protein 2): Atypical Rett syndrome (ORPHA:3095, very frequent); Rett syndrome (OMIM:312750, 3/3); Rett syndrome (ORPHA:778, very frequent)
- HDAC4 (histone deacetylase 4): 2q37 microdeletion syndrome (OMIM:600430, 1/6)
- WDR83OS (WD repeat domain 83 opposite strand): neurodevelopmental disorder with variable familial hypercholanemia (OMIM:621016, 1/9)
- CELF2 (CUGBP Elav-like family member 2): developmental and epileptic encephalopathy 97 (OMIM:619561, 1/5)
- H4C5 (H4 clustered histone 5): Tessadori-Van Haaften neurodevelopmental syndrome 3 (OMIM:619950, 2/17)
- GRIA2 (glutamate ionotropic receptor AMPA type subunit 2): neurodevelopmental disorder with language impairment and behavioral abnormalities (OMIM:618917)
- VAMP2 (vesicle associated membrane protein 2): neurodevelopmental disorder with hypotonia and autistic features with or without hyperkinetic movements (OMIM:618760, 4/5)
- GNAI1 (G protein subunit alpha i1): neurodevelopmental disorder with hypotonia, impaired speech, and behavioral abnormalities (OMIM:619854, 6/19)
- NACC1 (nucleus accumbens associated 1): Severe neurodevelopmental disorder with feeding difficulties-stereotypic hand movement-bilateral cataract (ORPHA:500545, very frequent)
- CNTNAP2 (contactin associated protein 2): CNTNAP2-related developmental and epileptic encephalopathy (ORPHA:163681, occasional)
- HIVEP2 (HIVEP zinc finger 2): intellectual developmental disorder, autosomal dominant 43 (OMIM:616977, 2/6)
- CASK (calcium/calmodulin dependent serine protein kinase): X-linked intellectual disability, Najm type (ORPHA:163937, frequent)
- JKAMP (JNK1/MAPK8 associated membrane protein): neurodevelopmental disorder with seizures and impaired intellectual and language development (OMIM:621533, 1/1)
- NTNG1 (netrin G1): Atypical Rett syndrome (ORPHA:3095, very frequent)
- LMNB1 (lamin B1): microcephaly 26, primary, autosomal dominant (OMIM:619179, 1/6)
- AP1S2 (adaptor related protein complex 1 subunit sigma 2): syndromic X-linked intellectual disability 5 (OMIM:304340, 1/5)
- NEXMIF (neurite extension and migration factor): X-linked intellectual disability, Cantagrel type (OMIM:300912, 1/7)

Identifier: HP:0012171
Synonyms: Hand clasping; Hand-wringing; Handwringing
Parent terms: is a Midline hand movements
